Set: TG(22:4(7Z,10Z,13Z,16Z)/18:0/18:3(9Z,12Z,15Z))
Species: Homo sapiens
Database: Harmonizome dataset HMDB Metabolites of Enzymes
Link: http://www.hmdb.ca/metabolites/HMDB54669
Set type: metabolite
Association: protein-metabolite associations by manual literature curation
Measurement: association by literature curation

Genes (34):
- APOA1 (apolipoprotein A1)
- APOA4 (apolipoprotein A4)
- APOA5 (apolipoprotein A5)
- APOB (apolipoprotein B)
- APOC3 (apolipoprotein C3)
- APOE (apolipoprotein E)
- CD36 (CD36 molecule (CD36 blood group))
- CEL (carboxyl ester lipase)
- CES1 (carboxylesterase 1)
- CETP (cholesteryl ester transfer protein)
- CPT1A (carnitine palmitoyltransferase 1A)
- CPT1B (carnitine palmitoyltransferase 1B)
- CPT2 (carnitine palmitoyltransferase 2)
- DGAT1 (diacylglycerol O-acyltransferase 1)
- DGAT2 (diacylglycerol O-acyltransferase 2)
- LIPA (lipase A, lysosomal acid type)
- LIPC (lipase C, hepatic type)
- LIPE (lipase E, hormone sensitive type)
- LIPF (lipase F, gastric type)
- LIPG (lipase G, endothelial type)
- LPL (lipoprotein lipase)
- MGLL (monoglyceride lipase)
- MOGAT1 (monoacylglycerol O-acyltransferase 1)
- MOGAT2 (monoacylglycerol O-acyltransferase 2)
- MOGAT3 (monoacylglycerol O-acyltransferase 3)
- MTTP (microsomal triglyceride transfer protein)
- P4HB (prolyl 4-hydroxylase subunit beta)
- PLB1 (phospholipase B1)
- PNLIP (pancreatic lipase)
- PNLIPRP1 (pancreatic lipase related protein 1)
- PNLIPRP2 (pancreatic lipase related protein 2 (gene/pseudogene))
- PNPLA3 (patatin like domain 3, 1-acylglycerol-3-phosphate O-acyltransferase)
- PNPLA4 (patatin like domain 4, phospholipase and triacylglycerol lipase)
- SLC27A1 (solute carrier family 27 member 1)
